Organism: Homo sapiens
Source: miEAA, miRPathDB GO Biological process mature

microRNAs (3):
hsa-miR-106b-3p, hsa-miR-206, hsa-miR-8089

microRNA set: glucose 6-phosphate metabolic process
